Organism: Homo sapiens
Source: Alliance of Genome Resources disease annotations
Evidence codes: IAGP association of genotype and phenotype; IEA electronic annotation

Associated genes (1):
- UBIAD1 (UbiA prenyltransferase domain containing 1): implicated via orthology, IEA based on Ubiad1 (Mmu) | implicated, IAGP

Disease: Schnyder corneal dystrophy
A stromal dystrophy that is characterized by abnormal deposition of cholesterol and phospholipids in the cornea and that has material basis in heterozygous mutation in the UBAID1 gene on chromosome 1p36.
Identifier: DOID:0060456
Synonyms: corneal dystrophy crystalline of Schnyder; crystalline stromal dystrophy; hereditary crystalline stromal dystrophy of Schnyder; SCCD; Schnyder crystalline corneal dystrophy
Parent terms: is a autosomal dominant disease; is a stromal dystrophy
